microRNA set: Ctsh
Species: Mus musculus
Database: miEAA, NPInter mature

microRNAs (3):
mmu-miR-326-3p, mmu-miR-330-3p, mmu-miR-382-3p
